Organism: Canis lupus familiaris
Source: Gene Ontology annotations
Aspect: cellular component
Evidence codes: IBA biological aspect of ancestor; IEA electronic annotation

Genes annotated directly (1):
- NCKAP1L (NCK associated protein 1 like): part of, IEA

Genes annotated directly: part of, IBA; IEA (7):
- ABI1 (abl interactor 1)
- NCKAP1 (NCK associated protein 1)
- ABI2 (abl interactor 2)
- WASF1 (WASP family member 1)
- WASF3 (WASP family member 3)
- WASF2 (WASP family member 2)
- ABI3 (ABI family member 3)

Shown not to apply (1):
- CYFIP2 (cytoplasmic FMR1 interacting protein 2): part of, IBA

GO term: SCAR complex
A pentameric complex that includes orthologues of human PIR121, Nap1, Abi, SCAR, and HSPC300 and regulates actin polymerization and/or depolymerization through small GTPase mediated signal transduction.
Identifier: GO:0031209
Synonyms: WAVE complex; WAVE regulatory complex
Parent terms: is a protein-containing complex; part of cytoplasm
